# CEFPROZIL

Organism: Homo sapiens
Source: Probes & Drugs

Targets (7):
- DACA: inhibitor; drug target
- DACB: inhibitor; drug target
- DACC: inhibitor; drug target
- FTSI: inhibitor; drug target
- MRCA: inhibitor; drug target
- MRCB: inhibitor; drug target
- MRDA: inhibitor; drug target
